microRNA set: IFFO1
Species: Homo sapiens
Database: miEAA, miRTarBase mature

microRNAs (19):
hsa-miR-302a-3p hsa-miR-302b-3p hsa-miR-302c-3p hsa-miR-302d-3p hsa-miR-302e hsa-miR-3672 hsa-miR-372-3p hsa-miR-373-3p hsa-miR-4476 hsa-miR-4524a-3p hsa-miR-520a-3p hsa-miR-520b-3p hsa-miR-520c-3p hsa-miR-520d-3p hsa-miR-520e-3p hsa-miR-520f-3p hsa-miR-636 hsa-miR-6864-3p hsa-miR-6876-5p
